Organism: Homo sapiens
Source: GTRD 20.06 (part 6 of 11)
Method: at least one ChIP-seq meta-cluster of the factor in the promoter, -1000 to +100 bp from the transcription start site

Bound genes, continued:
ENSG00000267767 ENSG00000267768 ENSG00000267773 ENSG00000267778 ENSG00000267779 ENSG00000267799 ENSG00000267827 ENSG00000267852 ENSG00000267858 ENSG00000267895 ENSG00000267905 ENSG00000267952 ENSG00000267980 ENSG00000267986 ENSG00000267990 ENSG00000268034 ENSG00000268049 ENSG00000268053 ENSG00000268061 ENSG00000268067 ENSG00000268080 ENSG00000268083 ENSG00000268088 ENSG00000268107 ENSG00000268133
ENSG00000268140 ENSG00000268148 ENSG00000268149 ENSG00000268157 ENSG00000268163 ENSG00000268173 ENSG00000268186 ENSG00000268187 ENSG00000268193 ENSG00000268230 ENSG00000268266 ENSG00000268267 ENSG00000268279 ENSG00000268336 ENSG00000268361 ENSG00000268364 ENSG00000268400 ENSG00000268412 ENSG00000268434 ENSG00000268455 ENSG00000268510 ENSG00000268518 ENSG00000268543 ENSG00000268564 ENSG00000268575
ENSG00000268581 ENSG00000268582 ENSG00000268595 ENSG00000268614 ENSG00000268643 ENSG00000268660 ENSG00000268711 ENSG00000268723 ENSG00000268729 ENSG00000268744 ENSG00000268750 ENSG00000268751 ENSG00000268758 ENSG00000268784 ENSG00000268790 ENSG00000268797 ENSG00000268804 ENSG00000268823 ENSG00000268849 ENSG00000268858 ENSG00000268864 ENSG00000268869 ENSG00000268870 ENSG00000268879 ENSG00000268889
ENSG00000268942 ENSG00000268957 ENSG00000268975 ENSG00000268992 ENSG00000268995 ENSG00000268997 ENSG00000269019 ENSG00000269021 ENSG00000269026 ENSG00000269032 ENSG00000269035 ENSG00000269037 ENSG00000269038 ENSG00000269054 ENSG00000269095 ENSG00000269107 ENSG00000269110 ENSG00000269118 ENSG00000269139 ENSG00000269145 ENSG00000269148 ENSG00000269151 ENSG00000269153 ENSG00000269172 ENSG00000269179
ENSG00000269181 ENSG00000269242 ENSG00000269243 ENSG00000269253 ENSG00000269303 ENSG00000269304 ENSG00000269307 ENSG00000269383 ENSG00000269388 ENSG00000269403 ENSG00000269458 ENSG00000269469 ENSG00000269471 ENSG00000269473 ENSG00000269476 ENSG00000269495 ENSG00000269514 ENSG00000269516 ENSG00000269533 ENSG00000269547 ENSG00000269580 ENSG00000269588 ENSG00000269590 ENSG00000269646 ENSG00000269706
ENSG00000269711 ENSG00000269737 ENSG00000269749 ENSG00000269755 ENSG00000269763 ENSG00000269800 ENSG00000269811 ENSG00000269859 ENSG00000269896 ENSG00000269907 ENSG00000269921 ENSG00000269939 ENSG00000269954 ENSG00000269961 ENSG00000269968 ENSG00000269981 ENSG00000270024 ENSG00000270067 ENSG00000270069 ENSG00000270084 ENSG00000270090 ENSG00000270098 ENSG00000270110 ENSG00000270136 ENSG00000270149
ENSG00000270160 ENSG00000270177 ENSG00000270228 ENSG00000270236 ENSG00000270249 ENSG00000270257 ENSG00000270269 ENSG00000270273 ENSG00000270299 ENSG00000270316 ENSG00000270322 ENSG00000270324 ENSG00000270330 ENSG00000270332 ENSG00000270344 ENSG00000270369 ENSG00000270371 ENSG00000270393 ENSG00000270411 ENSG00000270412 ENSG00000270419 ENSG00000270421 ENSG00000270427 ENSG00000270434 ENSG00000270435
ENSG00000270475 ENSG00000270492 ENSG00000270504 ENSG00000270512 ENSG00000270532 ENSG00000270549 ENSG00000270562 ENSG00000270570 ENSG00000270578 ENSG00000270587 ENSG00000270591 ENSG00000270593 ENSG00000270598 ENSG00000270604 ENSG00000270605 ENSG00000270607 ENSG00000270610 ENSG00000270614 ENSG00000270619 ENSG00000270623 ENSG00000270652 ENSG00000270666 ENSG00000270673 ENSG00000270680 ENSG00000270688
ENSG00000270690 ENSG00000270702 ENSG00000270705 ENSG00000270706 ENSG00000270708 ENSG00000270710 ENSG00000270711 ENSG00000270713 ENSG00000270726 ENSG00000270729 ENSG00000270739 ENSG00000270745 ENSG00000270748 ENSG00000270754 ENSG00000270761 ENSG00000270764 ENSG00000270775 ENSG00000270780 ENSG00000270781 ENSG00000270788 ENSG00000270799 ENSG00000270804 ENSG00000270808 ENSG00000270814 ENSG00000270839
ENSG00000270842 ENSG00000270846 ENSG00000270849 ENSG00000270868 ENSG00000270872 ENSG00000270876 ENSG00000270889 ENSG00000270927 ENSG00000270929 ENSG00000270957 ENSG00000270982 ENSG00000270987 ENSG00000270993 ENSG00000271002 ENSG00000271013 ENSG00000271022 ENSG00000271028 ENSG00000271040 ENSG00000271048 ENSG00000271064 ENSG00000271071 ENSG00000271086 ENSG00000271099 ENSG00000271105 ENSG00000271109
ENSG00000271119 ENSG00000271137 ENSG00000271138 ENSG00000271149 ENSG00000271163 ENSG00000271173 ENSG00000271180 ENSG00000271181 ENSG00000271192 ENSG00000271196 ENSG00000271200 ENSG00000271222 ENSG00000271275 ENSG00000271307 ENSG00000271309 ENSG00000271318 ENSG00000271333 ENSG00000271335 ENSG00000271338 ENSG00000271340 ENSG00000271343 ENSG00000271357 ENSG00000271361 ENSG00000271365 ENSG00000271370
ENSG00000271377 ENSG00000271380 ENSG00000271397 ENSG00000271400 ENSG00000271402 ENSG00000271418 ENSG00000271437 ENSG00000271443 ENSG00000271462 ENSG00000271474 ENSG00000271482 ENSG00000271490 ENSG00000271525 ENSG00000271536 ENSG00000271538 ENSG00000271547 ENSG00000271559 ENSG00000271569 ENSG00000271573 ENSG00000271576 ENSG00000271581 ENSG00000271606 ENSG00000271612 ENSG00000271616 ENSG00000271654
ENSG00000271662 ENSG00000271664 ENSG00000271666 ENSG00000271677 ENSG00000271680 ENSG00000271693 ENSG00000271698 ENSG00000271707 ENSG00000271711 ENSG00000271714 ENSG00000271727 ENSG00000271741 ENSG00000271784 ENSG00000271793 ENSG00000271810 ENSG00000271849 ENSG00000271853 ENSG00000271855 ENSG00000271857 ENSG00000271888 ENSG00000271900 ENSG00000271918 ENSG00000271938 ENSG00000271949 ENSG00000271959
ENSG00000271980 ENSG00000271991 ENSG00000272053 ENSG00000272057 ENSG00000272068 ENSG00000272078 ENSG00000272081 ENSG00000272086 ENSG00000272104 ENSG00000272135 ENSG00000272139 ENSG00000272145 ENSG00000272146 ENSG00000272154 ENSG00000272162 ENSG00000272172 ENSG00000272192 ENSG00000272195 ENSG00000272205 ENSG00000272250 ENSG00000272259 ENSG00000272269 ENSG00000272273 ENSG00000272277 ENSG00000272282
ENSG00000272297 ENSG00000272299 ENSG00000272346 ENSG00000272374 ENSG00000272381 ENSG00000272384 ENSG00000272400 ENSG00000272410 ENSG00000272438 ENSG00000272446 ENSG00000272455 ENSG00000272459 ENSG00000272476 ENSG00000272502 ENSG00000272523 ENSG00000272524 ENSG00000272525 ENSG00000272546 ENSG00000272556 ENSG00000272562 ENSG00000272617 ENSG00000272645 ENSG00000272647 ENSG00000272657 ENSG00000272661
ENSG00000272662 ENSG00000272663 ENSG00000272677 ENSG00000272679 ENSG00000272692 ENSG00000272693 ENSG00000272694 ENSG00000272710 ENSG00000272721 ENSG00000272734 ENSG00000272741 ENSG00000272752 ENSG00000272762 ENSG00000272772 ENSG00000272779 ENSG00000272789 ENSG00000272800 ENSG00000272801 ENSG00000272822 ENSG00000272834 ENSG00000272853 ENSG00000272869 ENSG00000272888 ENSG00000272894 ENSG00000272896
ENSG00000272897 ENSG00000272911 ENSG00000272916 ENSG00000272921 ENSG00000272931 ENSG00000272933 ENSG00000272967 ENSG00000272969 ENSG00000272980 ENSG00000272989 ENSG00000272994 ENSG00000273004 ENSG00000273015 ENSG00000273025 ENSG00000273046 ENSG00000273047 ENSG00000273049 ENSG00000273062 ENSG00000273066 ENSG00000273084 ENSG00000273088 ENSG00000273106 ENSG00000273129 ENSG00000273137 ENSG00000273142
ENSG00000273154 ENSG00000273155 ENSG00000273167 ENSG00000273179 ENSG00000273184 ENSG00000273189 ENSG00000273217 ENSG00000273249 ENSG00000273257 ENSG00000273259 ENSG00000273269 ENSG00000273270 ENSG00000273272 ENSG00000273291 ENSG00000273297 ENSG00000273299 ENSG00000273331 ENSG00000273340 ENSG00000273341 ENSG00000273345 ENSG00000273352 ENSG00000273432 ENSG00000273433 ENSG00000273472 ENSG00000273485
ENSG00000273512 ENSG00000273537 ENSG00000273571 ENSG00000273596 ENSG00000273612 ENSG00000273623 ENSG00000273654 ENSG00000273658 ENSG00000273674 ENSG00000273677 ENSG00000273721 ENSG00000273724 ENSG00000273734 ENSG00000273750 ENSG00000273763 ENSG00000273767 ENSG00000273784 ENSG00000273796 ENSG00000273800 ENSG00000273812 ENSG00000273870 ENSG00000273908 ENSG00000273961 ENSG00000273997 ENSG00000273998
ENSG00000274024 ENSG00000274051 ENSG00000274075 ENSG00000274086 ENSG00000274114 ENSG00000274154 ENSG00000274167 ENSG00000274173 ENSG00000274245 ENSG00000274259 ENSG00000274265 ENSG00000274269 ENSG00000274272 ENSG00000274293 ENSG00000274310 ENSG00000274317 ENSG00000274322 ENSG00000274342 ENSG00000274344 ENSG00000274356 ENSG00000274396 ENSG00000274397 ENSG00000274420 ENSG00000274430 ENSG00000274446
ENSG00000274481 ENSG00000274491 ENSG00000274547 ENSG00000274551 ENSG00000274605 ENSG00000274664 ENSG00000274693 ENSG00000274717 ENSG00000274721 ENSG00000274730 ENSG00000274748 ENSG00000274760 ENSG00000274775 ENSG00000274798 ENSG00000274817 ENSG00000274823 ENSG00000274832 ENSG00000274836 ENSG00000274864 ENSG00000274874 ENSG00000274884 ENSG00000274915 ENSG00000274922 ENSG00000274934 ENSG00000274949
ENSG00000274977 ENSG00000275017 ENSG00000275038 ENSG00000275069 ENSG00000275110 ENSG00000275121 ENSG00000275130 ENSG00000275144 ENSG00000275146 ENSG00000275157 ENSG00000275198 ENSG00000275210 ENSG00000275294 ENSG00000275312 ENSG00000275348 ENSG00000275359 ENSG00000275372 ENSG00000275381 ENSG00000275387 ENSG00000275395 ENSG00000275406 ENSG00000275437 ENSG00000275448 ENSG00000275468 ENSG00000275480
ENSG00000275503 ENSG00000275515 ENSG00000275527 ENSG00000275540 ENSG00000275559 ENSG00000275589 ENSG00000275609 ENSG00000275613 ENSG00000275630 ENSG00000275645 ENSG00000275646 ENSG00000275666 ENSG00000275673 ENSG00000275674 ENSG00000275675 ENSG00000275693 ENSG00000275733 ENSG00000275756 ENSG00000275784 ENSG00000275800 ENSG00000275801 ENSG00000275811 ENSG00000275834 ENSG00000275871 ENSG00000275875
ENSG00000275908 ENSG00000275915 ENSG00000275939 ENSG00000275942 ENSG00000275944 ENSG00000275945 ENSG00000275948 ENSG00000275958 ENSG00000276048 ENSG00000276087 ENSG00000276089 ENSG00000276100 ENSG00000276116 ENSG00000276141 ENSG00000276185 ENSG00000276189 ENSG00000276208 ENSG00000276210 ENSG00000276225 ENSG00000276229 ENSG00000276302 ENSG00000276362 ENSG00000276386 ENSG00000276431 ENSG00000276470
ENSG00000276494 ENSG00000276496 ENSG00000276528 ENSG00000276530 ENSG00000276538 ENSG00000276570 ENSG00000276609 ENSG00000276664 ENSG00000276670 ENSG00000276673 ENSG00000276675 ENSG00000276680 ENSG00000276685 ENSG00000276706 ENSG00000276718 ENSG00000276722 ENSG00000276763 ENSG00000276771 ENSG00000276784 ENSG00000276805 ENSG00000276828 ENSG00000276859 ENSG00000276868 ENSG00000276873 ENSG00000276958
ENSG00000276991 ENSG00000277013 ENSG00000277072 ENSG00000277108 ENSG00000277112 ENSG00000277119 ENSG00000277129 ENSG00000277142 ENSG00000277162 ENSG00000277192 ENSG00000277199 ENSG00000277227 ENSG00000277269 ENSG00000277288 ENSG00000277324 ENSG00000277357 ENSG00000277413 ENSG00000277422 ENSG00000277427 ENSG00000277444 ENSG00000277460 ENSG00000277465 ENSG00000277469 ENSG00000277479 ENSG00000277496
ENSG00000277502 ENSG00000277511 ENSG00000277524 ENSG00000277542 ENSG00000277553 ENSG00000277572 ENSG00000277577 ENSG00000277583 ENSG00000277598 ENSG00000277599 ENSG00000277602 ENSG00000277611 ENSG00000277694 ENSG00000277718 ENSG00000277732 ENSG00000277752 ENSG00000277755 ENSG00000277764 ENSG00000277782 ENSG00000277809 ENSG00000277830 ENSG00000277831 ENSG00000277867 ENSG00000277878 ENSG00000277922
ENSG00000277941 ENSG00000277957 ENSG00000277966 ENSG00000277967 ENSG00000277968 ENSG00000277971 ENSG00000277986 ENSG00000277994 ENSG00000278009 ENSG00000278013 ENSG00000278020 ENSG00000278026 ENSG00000278041 ENSG00000278045 ENSG00000278050 ENSG00000278077 ENSG00000278106 ENSG00000278144 ENSG00000278180 ENSG00000278181 ENSG00000278200 ENSG00000278217 ENSG00000278324 ENSG00000278330 ENSG00000278333
ENSG00000278334 ENSG00000278380 ENSG00000278382 ENSG00000278400 ENSG00000278404 ENSG00000278441 ENSG00000278480 ENSG00000278498 ENSG00000278499 ENSG00000278513 ENSG00000278531 ENSG00000278572 ENSG00000278592 ENSG00000278643 ENSG00000278655 ENSG00000278667 ENSG00000278708 ENSG00000278736 ENSG00000278773 ENSG00000278778 ENSG00000278797 ENSG00000278813 ENSG00000278822 ENSG00000278860 ENSG00000278863
ENSG00000278864 ENSG00000278876 ENSG00000278887 ENSG00000278896 ENSG00000278897 ENSG00000278901 ENSG00000278902 ENSG00000278905 ENSG00000278915 ENSG00000278918 ENSG00000278922 ENSG00000278928 ENSG00000278934 ENSG00000278942 ENSG00000278945 ENSG00000278948 ENSG00000278949 ENSG00000278952 ENSG00000278954 ENSG00000278957 ENSG00000278962 ENSG00000278963 ENSG00000278966 ENSG00000278969 ENSG00000278973
ENSG00000278977 ENSG00000278982 ENSG00000278983 ENSG00000278986 ENSG00000278991 ENSG00000278992 ENSG00000278993 ENSG00000278995 ENSG00000278997 ENSG00000278999 ENSG00000279009 ENSG00000279011 ENSG00000279014 ENSG00000279019 ENSG00000279021 ENSG00000279022 ENSG00000279023 ENSG00000279035 ENSG00000279044 ENSG00000279048 ENSG00000279049 ENSG00000279054 ENSG00000279063 ENSG00000279065 ENSG00000279066
ENSG00000279067 ENSG00000279069 ENSG00000279071 ENSG00000279073 ENSG00000279075 ENSG00000279077 ENSG00000279086 ENSG00000279093 ENSG00000279106 ENSG00000279114 ENSG00000279117 ENSG00000279119 ENSG00000279120 ENSG00000279121 ENSG00000279123 ENSG00000279126 ENSG00000279128 ENSG00000279130 ENSG00000279133 ENSG00000279136 ENSG00000279140 ENSG00000279143 ENSG00000279152 ENSG00000279155 ENSG00000279161
ENSG00000279162 ENSG00000279164 ENSG00000279166 ENSG00000279172 ENSG00000279174 ENSG00000279176 ENSG00000279183 ENSG00000279190 ENSG00000279196 ENSG00000279198 ENSG00000279204 ENSG00000279212 ENSG00000279220 ENSG00000279222 ENSG00000279227 ENSG00000279229 ENSG00000279233 ENSG00000279235 ENSG00000279243 ENSG00000279255 ENSG00000279257 ENSG00000279259 ENSG00000279262 ENSG00000279269 ENSG00000279273
ENSG00000279275 ENSG00000279277 ENSG00000279281 ENSG00000279283 ENSG00000279284 ENSG00000279294 ENSG00000279296 ENSG00000279306 ENSG00000279320 ENSG00000279322 ENSG00000279326 ENSG00000279329 ENSG00000279330 ENSG00000279334 ENSG00000279337 ENSG00000279339 ENSG00000279340 ENSG00000279344 ENSG00000279346 ENSG00000279348 ENSG00000279354 ENSG00000279363 ENSG00000279366 ENSG00000279368 ENSG00000279369
ENSG00000279370 ENSG00000279373 ENSG00000279382 ENSG00000279388 ENSG00000279392 ENSG00000279393 ENSG00000279396 ENSG00000279397 ENSG00000279406 ENSG00000279407 ENSG00000279409 ENSG00000279412 ENSG00000279413 ENSG00000279420 ENSG00000279421 ENSG00000279422 ENSG00000279423 ENSG00000279427 ENSG00000279430 ENSG00000279431 ENSG00000279432 ENSG00000279433 ENSG00000279439 ENSG00000279441 ENSG00000279443
ENSG00000279444 ENSG00000279446 ENSG00000279450 ENSG00000279455 ENSG00000279459 ENSG00000279462 ENSG00000279469 ENSG00000279478 ENSG00000279480 ENSG00000279484 ENSG00000279488 ENSG00000279491 ENSG00000279495 ENSG00000279498 ENSG00000279500 ENSG00000279504 ENSG00000279509 ENSG00000279520 ENSG00000279527 ENSG00000279536 ENSG00000279539 ENSG00000279549 ENSG00000279569 ENSG00000279572 ENSG00000279576
ENSG00000279581 ENSG00000279583 ENSG00000279584 ENSG00000279586 ENSG00000279588 ENSG00000279589 ENSG00000279591 ENSG00000279599 ENSG00000279601 ENSG00000279602 ENSG00000279605 ENSG00000279609 ENSG00000279610 ENSG00000279611 ENSG00000279613 ENSG00000279617 ENSG00000279619 ENSG00000279620 ENSG00000279628 ENSG00000279629 ENSG00000279631 ENSG00000279637 ENSG00000279638 ENSG00000279641 ENSG00000279649
ENSG00000279650 ENSG00000279653 ENSG00000279656 ENSG00000279660 ENSG00000279667 ENSG00000279672 ENSG00000279673 ENSG00000279678 ENSG00000279686 ENSG00000279689 ENSG00000279691 ENSG00000279692 ENSG00000279693 ENSG00000279699 ENSG00000279700 ENSG00000279704 ENSG00000279708 ENSG00000279711 ENSG00000279713 ENSG00000279716 ENSG00000279719 ENSG00000279725 ENSG00000279730 ENSG00000279742 ENSG00000279744
ENSG00000279748 ENSG00000279753 ENSG00000279755 ENSG00000279758 ENSG00000279766 ENSG00000279768 ENSG00000279771 ENSG00000279775 ENSG00000279781 ENSG00000279785 ENSG00000279791 ENSG00000279796 ENSG00000279799 ENSG00000279803 ENSG00000279806 ENSG00000279809 ENSG00000279811 ENSG00000279812 ENSG00000279813 ENSG00000279814 ENSG00000279816 ENSG00000279817 ENSG00000279821 ENSG00000279827 ENSG00000279839
ENSG00000279840 ENSG00000279841 ENSG00000279842 ENSG00000279859 ENSG00000279865 ENSG00000279877 ENSG00000279879 ENSG00000279885 ENSG00000279886 ENSG00000279900 ENSG00000279901 ENSG00000279905 ENSG00000279908 ENSG00000279925 ENSG00000279929 ENSG00000279930 ENSG00000279933 ENSG00000279935 ENSG00000279939 ENSG00000279956 ENSG00000279957 ENSG00000279959 ENSG00000279964 ENSG00000279977 ENSG00000279981
ENSG00000279982 ENSG00000279986 ENSG00000279988 ENSG00000279993 ENSG00000280003 ENSG00000280010 ENSG00000280014 ENSG00000280028 ENSG00000280032 ENSG00000280033 ENSG00000280035 ENSG00000280040 ENSG00000280046 ENSG00000280053 ENSG00000280061 ENSG00000280064 ENSG00000280069 ENSG00000280087 ENSG00000280089 ENSG00000280096 ENSG00000280097 ENSG00000280103 ENSG00000280104 ENSG00000280110 ENSG00000280116
ENSG00000280122 ENSG00000280125 ENSG00000280129 ENSG00000280130 ENSG00000280132 ENSG00000280135 ENSG00000280138 ENSG00000280139 ENSG00000280140 ENSG00000280143 ENSG00000280148 ENSG00000280149 ENSG00000280152 ENSG00000280153 ENSG00000280155 ENSG00000280157 ENSG00000280160 ENSG00000280161 ENSG00000280163 ENSG00000280167 ENSG00000280168 ENSG00000280173 ENSG00000280177 ENSG00000280178 ENSG00000280186
ENSG00000280187 ENSG00000280188 ENSG00000280194 ENSG00000280196 ENSG00000280200 ENSG00000280211 ENSG00000280215 ENSG00000280216 ENSG00000280220 ENSG00000280221 ENSG00000280222 ENSG00000280229 ENSG00000280231 ENSG00000280233 ENSG00000280240 ENSG00000280242 ENSG00000280245 ENSG00000280247 ENSG00000280248 ENSG00000280257 ENSG00000280260 ENSG00000280262 ENSG00000280277 ENSG00000280285 ENSG00000280287
ENSG00000280295 ENSG00000280299 ENSG00000280302 ENSG00000280303 ENSG00000280304 ENSG00000280311 ENSG00000280325 ENSG00000280326 ENSG00000280327 ENSG00000280329 ENSG00000280331 ENSG00000280332 ENSG00000280333 ENSG00000280338 ENSG00000280345 ENSG00000280347 ENSG00000280354 ENSG00000280355 ENSG00000280359 ENSG00000280363 ENSG00000280365 ENSG00000280367 ENSG00000280380 ENSG00000280388 ENSG00000280389
ENSG00000280394 ENSG00000280406 ENSG00000280407 ENSG00000280410 ENSG00000280412 ENSG00000280414 ENSG00000280416 ENSG00000280417 ENSG00000280419 ENSG00000280420 ENSG00000280422 ENSG00000280426 ENSG00000280440 ENSG00000280443 ENSG00000280444 ENSG00000280446 ENSG00000280449 ENSG00000280453 ENSG00000280494 ENSG00000280530 ENSG00000280537 ENSG00000280554 ENSG00000280560 ENSG00000280571 ENSG00000280575
ENSG00000280607 ENSG00000280649 ENSG00000280671 ENSG00000280675 ENSG00000280683 ENSG00000280684 ENSG00000280717 ENSG00000280734 ENSG00000280755 ENSG00000280778 ENSG00000280850 ENSG00000280852 ENSG00000280890 ENSG00000280893 ENSG00000280916 ENSG00000280987 ENSG00000281010 ENSG00000281039 ENSG00000281112 ENSG00000281126 ENSG00000281162 ENSG00000281295 ENSG00000281311 ENSG00000281331 ENSG00000281332
ENSG00000281348 ENSG00000281359 ENSG00000281369 ENSG00000281420 ENSG00000281446 ENSG00000281469 ENSG00000281501 ENSG00000281548 ENSG00000281571 ENSG00000281613 ENSG00000281620 ENSG00000281641 ENSG00000281655 ENSG00000281674 ENSG00000281741 ENSG00000281760 ENSG00000281769 ENSG00000281772 ENSG00000281808 ENSG00000281873 ENSG00000281880 ENSG00000281937 ENSG00000281938 ENSG00000282034 ENSG00000282097
ENSG00000282111 ENSG00000282199 ENSG00000282206 ENSG00000282218 ENSG00000282278 ENSG00000282381 ENSG00000282413 ENSG00000282502 ENSG00000282527 ENSG00000282682 ENSG00000282718 ENSG00000282728 ENSG00000282732 ENSG00000282827 ENSG00000282836 ENSG00000282840 ENSG00000282870 ENSG00000282907 ENSG00000282912 ENSG00000282922 ENSG00000282933 ENSG00000282940 ENSG00000282968 ENSG00000282975 ENSG00000282988
ENSG00000282995 ENSG00000282996 ENSG00000283005 ENSG00000283010 ENSG00000283023 ENSG00000283040 ENSG00000283057 ENSG00000283064 ENSG00000283065 ENSG00000283084 ENSG00000283101 ENSG00000283108 ENSG00000283117 ENSG00000283138 ENSG00000283141 ENSG00000283142 ENSG00000283143 ENSG00000283151 ENSG00000283156 ENSG00000283171 ENSG00000283176 ENSG00000283179 ENSG00000283182 ENSG00000283189 ENSG00000283196
ENSG00000283198 ENSG00000283201 ENSG00000283208 ENSG00000283224 ENSG00000283229 ENSG00000283233 ENSG00000283234 ENSG00000283251 ENSG00000283263 ENSG00000283273 ENSG00000283277 ENSG00000283294 ENSG00000283299 ENSG00000283321 ENSG00000283328 ENSG00000283332 ENSG00000283352 ENSG00000283356 ENSG00000283366 ENSG00000283396 ENSG00000283402 ENSG00000283403 ENSG00000283411 ENSG00000283430 ENSG00000283440
ENSG00000283445 ENSG00000283460 ENSG00000283467 ENSG00000283479 ENSG00000283485 ENSG00000283511 ENSG00000283512 ENSG00000283515 ENSG00000283525 ENSG00000283528 ENSG00000283529 ENSG00000283535 ENSG00000283549 ENSG00000283553 ENSG00000283563 ENSG00000283577 ENSG00000283580 ENSG00000283590 ENSG00000283602 ENSG00000283619 ENSG00000283623 ENSG00000283635 ENSG00000283652 ENSG00000283663 ENSG00000283669
ENSG00000283675 ENSG00000283686 ENTHD1 ENTPD1 ENTPD1-AS1 ENTPD2 ENTPD3 ENTPD3-AS1 ENTPD4 ENTPD5 ENTPD6 ENTPD7 ENTPD8 ENTR1 ENTREP1 ENTREP2 ENTREP3 ENY2 EOGT EOLA1 EOLA1-DT EOLA2 EOLA2-DT EOMES EP300
EP300-AS1 EP400 EP400P1 EPAS1 EPB41 EPB41L1 EPB41L2 EPB41L3 EPB41L4A EPB41L4A-DT EPB41L4B EPB41L5 EPB42 EPC1 EPC1-AS1 EPC2 EPCAM EPCIP EPCIP-AS1 EPDR1 EPG5 EPHA1 EPHA1-AS1 EPHA10 EPHA2
EPHA3 EPHA4 EPHA5 EPHA5-AS1 EPHA6 EPHA7 EPHA8 EPHB1 EPHB2 EPHB3 EPHB4 EPHB6 EPHX1 EPHX2 EPHX3 EPHX4 EPIC1 EPIST EPM2A EPM2A-DT EPM2AIP1 EPN1 EPN2 EPN2-AS1 EPN3
EPO EPOR EPPK1 EPRS1 EPS15 EPS15-AS1 EPS15L1 EPS8 EPS8L1 EPS8L2 EPS8L3 EPSTI1 ERAL1 ERAP1 ERAP2 ERBB2 ERBB3 ERBB4 ERBIN ERC1 ERC2 ERCC1 ERCC2 ERCC3 ERCC4
ERCC5 ERCC6 ERCC6L ERCC6L2 ERCC6L2-AS1 ERCC8 EREG ERF ERFE ERFL ERG ERG28 ERGIC1 ERGIC2 ERGIC3 ERH ERI1 ERI2 ERI3 ERICH1 ERICH4 ERICH5 ERICH6 ERICH6-AS1 ERICH6B
ERLEC1 ERLIN1 ERLIN2 ERLN ERMAP ERMARD ERMN ERMP1 ERN1 ERN2 ERO1A ERO1B ERP29 ERP44 ERRFI1 ERV3-1 ERVE-5 ERVFRD-1 ERVH48-1 ERVK3-1 ERVMER34-1 ESAM ESAM-AS1 ESCO1 ESCO2
ESD ESF1 ESM1 ESPL1 ESPN ESPNL ESR1 ESR2 ESRP1 ESRP2 ESRRA ESRRB ESRRG ESS2 ESX1 ESYT1 ESYT2 ESYT3 ETAA1 ETF1 ETFA ETFB ETFBKMT ETFDH ETFRF1
ETFRF1P1 ETHE1 ETNK1 ETNK1-DT ETNK2 ETNPPL ETS1 ETS1-AS1 ETS2 ETV1 ETV2 ETV3 ETV4 ETV5 ETV6 ETV7 EVA1A EVA1B EVA1C EVC EVC2 EVI2A EVI2B EVI5 EVI5L
EVL EVPL EVPLL EVX1 EVX1-AS EWSAT1 EWSR1 EXD1 EXD2 EXD3 EXO1 EXO5 EXOC1 EXOC1L EXOC2 EXOC3 EXOC3L2 EXOC3L4 EXOC4 EXOC5 EXOC5P1 EXOC6 EXOC6B EXOC7 EXOC8
EXOG EXOSC1 EXOSC10 EXOSC2 EXOSC3 EXOSC4 EXOSC5 EXOSC6 EXOSC7 EXOSC8 EXOSC8P1 EXOSC9 EXPH5 EXT1 EXT2 EXTL1 EXTL2 EXTL3 EXTL3-AS1 EYA1 EYA2 EYA3 EYA4 EYS EZH1
EZH2 EZR EZR-AS1 F10 F10-AS1 F11-AS1 F11R F12 F13A1 F2R F2RL1 F2RL2 F2RL3 F3 F5 F7 F8 FA2H FAABTP FAAH FAAH2 FAAP100 FAAP20 FAAP24 FABP3
FABP5 FABP5P3 FABP5P5 FADD FADS1 FADS2 FADS3 FADS6 FAF1 FAF2 FAH FAHD1 FAHD2A FAHD2B FAIM FAIM2 FALEC FAM107A FAM107B FAM110A FAM110B FAM110C FAM111A FAM111A-DT FAM111B
FAM114A1 FAM114A2 FAM117A FAM117B FAM120A FAM120AOS FAM120B FAM120C FAM124A FAM124B FAM131A FAM131B FAM131B-AS2 FAM131C FAM131C2P FAM133A FAM133B FAM133EP FAM133FP FAM133GP FAM135A FAM135A-AS1 FAM135B FAM13A FAM13B
FAM13C FAM149A FAM149B1 FAM149B1P1 FAM149DP FAM151A FAM151B FAM151B-DT FAM156A FAM157A FAM157D FAM161A FAM161B FAM162A FAM162B FAM163A FAM163B FAM167A FAM167B FAM168A FAM168B FAM169A FAM169BP FAM170B FAM171A1
FAM171A2 FAM171B FAM174A FAM174A-DT FAM174B FAM174C FAM177B FAM178B FAM180A FAM180B FAM181A FAM181A-AS1 FAM181B FAM184A FAM184B FAM185A FAM186B FAM187A FAM193A FAM193B FAM199X FAM204A FAM20A FAM20B FAM20C
FAM215A FAM216A FAM216B FAM217A FAM217B FAM218A FAM219A FAM219B FAM21EP FAM220A FAM221A FAM221B FAM222A FAM222A-AS1 FAM222B FAM225B FAM227A FAM227B FAM228A FAM228B FAM229A FAM229B FAM234A FAM234B FAM237A
FAM237B FAM238A FAM239A FAM240B FAM240C FAM241A FAM241B FAM242A FAM24B FAM25A FAM25BP FAM25EP FAM27B FAM27C FAM30A FAM32A FAM3A FAM3B FAM3C FAM3D FAM41C FAM43A FAM43B FAM47A FAM47B
FAM47C FAM47E FAM47E-STBD1 FAM50A FAM50B FAM53A FAM53B FAM53B-AS1 FAM66B FAM66C FAM76A FAM76AP1 FAM76B FAM78A FAM78B FAM81A FAM81B FAM86B1 FAM86B2 FAM86B2-DT FAM86B3P FAM86C1P FAM86C2P FAM86DP FAM86EP
FAM86FP FAM86GP FAM86HP FAM86JP FAM86KP FAM86LP FAM86MP FAM87A FAM87B FAM88B FAM89A FAM89B FAM8A1 FAM90A1 FAM90A10P FAM91A1 FAM99B FAM9A FAM9B FAM9C FAN1 FANCA FANCB FANCD2 FANCD2OS
FANCE FANCF FANCG FANCI FANCL FANCM FANK1 FAP FAR1 FAR2 FAR2P2 FARP1 FARP2 FARS2 FARS2-AS1 FARS2-AS2 FARSA FARSA-AS1 FARSB FAS FASLG FASN FASTK FASTKD1 FASTKD2
FASTKD3 FASTKD4 FASTKD5 FAT1 FAT2 FAT3 FAT4 FATE1 FAU FAUP3 FAUP4 FAXC FAXDC2 FBF1 FBH1 FBL FBLIM1 FBLL1 FBLN1 FBLN2 FBLN5 FBLN7 FBN1 FBN1-DT FBN2
FBN3 FBP1 FBP2 FBRS FBRSL1 FBXL12 FBXL13 FBXL14 FBXL15 FBXL16 FBXL17 FBXL18 FBXL19 FBXL19-AS1 FBXL2 FBXL20 FBXL22 FBXL3 FBXL4 FBXL5 FBXL6 FBXL7 FBXL8 FBXL9P FBXO10
FBXO11 FBXO15 FBXO16 FBXO17 FBXO2 FBXO21 FBXO22 FBXO24 FBXO25 FBXO27 FBXO28 FBXO3 FBXO30 FBXO31 FBXO32 FBXO33 FBXO34 FBXO34-AS1 FBXO36 FBXO38 FBXO39 FBXO4 FBXO41 FBXO42 FBXO43
FBXO44 FBXO45 FBXO46 FBXO47 FBXO48 FBXO5 FBXO6 FBXO7 FBXO8 FBXO9 FBXW10 FBXW10B FBXW11 FBXW2 FBXW4 FBXW4P1 FBXW5 FBXW7 FBXW8 FBXW9 FCAMR FCAR FCER1G FCER2 FCF1
FCGR1A FCGR1BP FCGR1CP FCGR2A FCGR3B FCGRT FCHO1 FCHO2 FCHSD1 FCHSD2 FCMR FCN1 FCN2 FCN3 FCRL1 FCRL2 FCRL3 FCRL5 FCRL6 FCRLA FCRLB FCSK FDFT1 FDPS FDPSP9
FDX1 FDX2 FDXACB1 FDXR FECH FEM1A FEM1AP2 FEM1B FEM1C FEN1 FENDRR FER FER1L4 FER1L5 FER1L6-AS1 FER1L6-AS2 FERMT1 FERMT2 FERMT3 FERRY3 FES FETUB FEV FEZ2 FEZF1
FEZF1-AS1 FEZF2 FFAR1 FFAR2 FFAR3 FFAR4 FGB FGD1 FGD2 FGD3 FGD4 FGD5 FGD5-AS1 FGD5P1 FGD6 FGF1 FGF10 FGF11 FGF12 FGF12-AS2 FGF13 FGF13-AS1 FGF14 FGF14-AS2 FGF14-IT1

Factor: KMT2A (lysine methyltransferase 2A)
